# 8-oxo-dGDP phosphatase activity

Organism: Rattus norvegicus
Source: Gene Ontology annotations
Aspect: molecular function
Evidence codes: IBA biological aspect of ancestor; IEA electronic annotation; ISO sequence orthology; ISS sequence or structural similarity

Catalysis of the reaction 8-oxo-dGDP + H2O = 8-oxo-dGMP + phosphate.

Genes annotated directly (3):
- Nudt18 (nudix hydrolase 18): enables, ISS; IBA; IEA; ISO
- Nudt5 (nudix hydrolase 5): enables, ISS; IEA; ISO
- Nudt15 (nudix hydrolase 15): enables, ISO

Identifier: GO:0044715
Parent terms: is a nucleoside diphosphate phosphatase activity
